Gene list: scamp2
Organism: Homo sapiens
Source: Harmonizome dataset GeneRIF Biological Term Annotations
Set type: biological term
Association: gene-biological term associations from literature-supported statements describing functions of genes
Measurement: association by literature curation
secretory carrier membrane protein 2. This gene product belongs to the SCAMP family of proteins which are secretory carrier membrane proteins. They function as carriers to the cell surface in post-golgi recycling pathways. Different family members are highly related products of distinct genes, and are usually expressed together. These findings suggest that the SCAMPs may function at the same site during vesicular transport rather than in separate pathways. [provided by RefSeq, Jul 2008] (NCBI Entrez Gene Database, 10066)

Genes (5):
- ARF6 (ARF GTPase 6)
- SCAMP2 (secretory carrier membrane protein 2)
- SLC6A3 (solute carrier family 6 member 3)
- SLC6A4 (solute carrier family 6 member 4)
- SLC9A5 (solute carrier family 9 member A5)
